Organism: Rattus norvegicus
Source: Alliance of Genome Resources disease annotations
Evidence codes: IEA electronic annotation

Associated genes (1):
- Meox1 (mesenchyme homeobox 1): implicated via orthology, IEA based on meox1 (Dre)

Further genes annotated to more specific terms (3):
- Gdf3 (growth differentiation factor 3)
- Gdf6 (growth differentiation factor 6)
- Myo18b (myosin XVIIIb)

Disease: Klippel-Feil syndrome
A physical disorder that is characterized by abnormal segmentation of the vertebra during fetal development which results in fusion located in cervical vertebra.
Identifier: DOID:10426
Synonyms: autosomal dominant Klippel-Feil syndrome; autosomal recessive Klippel-Feil syndrome; cervical fusion syndrome; cervical vertebral fusion, autosomal dominant; Cervical vertebral fusion, autosomal recessive; congenital dystrophia brevicollis
Parent terms: is a spinal disease; is a physical disorder; is a dysostosis; is a syndrome; is a Musculoskeletal Abnormalities
Child terms with annotated genes: Klippel-Feil syndrome 1 (1); Klippel-Feil syndrome 2 (1); Klippel-Feil syndrome 3 (1); Klippel-Feil syndrome 4 (1)
